cellular response to lithium ion
Homo sapiens, Gene Ontology annotations

Any process that results in a change in state or activity of a cell (in terms of movement, secretion, enzyme production, gene expression, etc.) as a result of a lithium (Li+) ion stimulus.

Identifier: GO:0071285
Parent terms: is a response to lithium ion; is a cellular response to metal ion
Aspect: biological process
Evidence codes: IBA biological aspect of ancestor; IDA direct assay; IEA electronic annotation; ISS sequence or structural similarity

Genes annotated directly (6):
- ADCY7 (adenylate cyclase 7): involved in, ISS; IEA
- CALR (calreticulin): involved in, IEA
- CDH1 (cadherin 1): involved in, IDA PMID:12937339
- CDKN1B (cyclin dependent kinase inhibitor 1B): acts upstream of or within, IDA PMID:19056892
- SLC13A2 (solute carrier family 13 member 2): involved in, IDA PMID:10894787; IBA; IEA
- SLC13A5 (solute carrier family 13 member 5): involved in, IDA PMID:26324167; IEA
